GO term: granulocyte migration
Species: Macaca mulatta
Database: Gene Ontology annotations
Description: The movement of a granulocyte within or between different tissues and organs of the body.
Identifier: GO:0097530
Parent terms: is a myeloid leukocyte migration
Child terms with annotated genes: granulocyte chemotaxis (53); eosinophil migration (19); neutrophil migration (42)
Aspect: biological process
Evidence codes: IEA electronic annotation

Genes annotated directly (2):
- IL17A (interleukin 17A): involved in, IEA
- JAM3 (junctional adhesion molecule 3): involved in, IEA

Further genes annotated to more specific terms (62):
- A0A5F7Z9Q7
- ADGRE2 (adhesion G protein-coupled receptor E2)
- ANXA1 (annexin A1)
- CCL1 (C-C motif chemokine ligand 1)
- CCL11 (C-C motif chemokine ligand 11)
- CCL13 (C-C motif chemokine ligand 13)
- CCL16 (C-C motif chemokine ligand 16)
- CCL19 (C-C motif chemokine ligand 19)
- CCL2 (C-C motif chemokine ligand 2)
- CCL21 (C-C motif chemokine ligand 21)
- CCL22 (C-C motif chemokine ligand 22)
- CCL25 (C-C motif chemokine ligand 25)
- CCL26 (C-C motif chemokine ligand 26)
- CCL27 (C-C motif chemokine ligand 27)
- CCL28 (C-C motif chemokine ligand 28)
- CCL3 (chemokine (C-C motif) ligand 3)
- CCL4L1 (chemokine (C-C motif) ligand 4-like 1)
- CCL5 (C-C motif chemokine ligand 5)
- CCL7 (C-C motif chemokine ligand 7)
- CCL8 (C-C motif chemokine ligand 8)
- CD300H (CD300H molecule)
- CX3CL1 (C-X3-C motif chemokine ligand 1)
- CXADR (CXADR Ig-like cell adhesion molecule)
- CXCL10 (C-X-C motif chemokine ligand 10)
- CXCL13 (C-X-C motif chemokine ligand 13)
- CXCL17 (C-X-C motif chemokine ligand 17)
- CXCL6 (C-X-C motif chemokine ligand 6)
- CXCL8 (C-X-C motif chemokine ligand 8)
- CXCL9 (C-X-C motif chemokine ligand 9)
- CXCR1 (C-X-C motif chemokine receptor 1)
- CXCR2 (C-X-C motif chemokine receptor 2)
- DAPK2 (death associated protein kinase 2)
- DPEP1 (dipeptidase 1)
- EDN2 (endothelin 2)
- EDN3 (endothelin 3)
- EMP2 (epithelial membrane protein 2)
- GBF1 (golgi brefeldin A resistant guanine nucleotide exchange factor 1)
- GP2 (glycoprotein 2)
- GPR35 (G protein-coupled receptor 35)
- IL17RC (interleukin 17 receptor C)
- IRAK4 (interleukin 1 receptor associated kinase 4)
- ITGB2 (integrin subunit beta 2)
- JAGN1 (jagunal homolog 1)
- JAML (junction adhesion molecule like)
- LGALS3 (galectin 3)
- LOC100430627 (C-C motif chemokine 4)
- LOC701946 (C-X-C motif chemokine 5)
- PECAM1 (platelet and endothelial cell adhesion molecule 1)
- PF4 (platelet factor 4)
- PF4V1 (platelet factor 4 variant 1)
- PIK3CA (phosphatidylinositol-4,5-bisphosphate 3-kinase catalytic subunit alpha)
- PIKFYVE (phosphoinositide kinase, FYVE-type zinc finger containing)
- PPBP (pro-platelet basic protein)
- PPIA (peptidylprolyl isomerase A)
- PPIB (peptidylprolyl isomerase B)
- S100A8 (S100 calcium binding protein A8)
- S100A9 (S100 calcium binding protein A9)
- SCG2 (secretogranin II)
- SYK (spleen associated tyrosine kinase)
- TREM1 (triggering receptor expressed on myeloid cells 1)
- UMOD (uromodulin)
- WDR1 (WD repeat domain 1)
